acetyl-CoA carboxylase activity
Gallus gallus, Gene Ontology annotations

Catalysis of the reaction: ATP + acetyl-CoA + HCO3- = ADP + phosphate + malonyl-CoA.

Identifier: GO:0003989
Parent terms: is a CoA carboxylase activity
Aspect: molecular function
Evidence codes: IBA biological aspect of ancestor; IDA direct assay; IEA electronic annotation; TAS traceable author statement

Genes annotated directly (2):
- ACACA (acetyl-CoA carboxylase alpha): enables, IDA PMID:13998335; IDA PMID:6119314; TAS PMID:6119314; IEA; 1 more
- ACACB (acetyl-CoA carboxylase beta): enables, IEA; IBA
